Gene set: MP:0000024 lowered ear position
Species: Mus musculus
Database: Enrichr library MGI Mammalian Phenotype 2017
Set type: genes associated with a phenotype

Genes (17):
Zic3, Fgfr1, Foxh1, Prrx1, Htt, Pax6, Ndst1, Hic1, Tcof1, Lama5, Ncoa3, Twsg1, Tbx1, Ednra, Bmp5, Hmx1, Twist2
